# Russell-Silver syndrome

Organism: Homo sapiens
Source: Enrichr library Rare Diseases AutoRIF ARCHS4 Predictions
Set type: genes associated with a disease
Resource: https://amp.pharm.mssm.edu/geneshot/

Genes (200):
NACC1, BAG6, SLC39A7, ARHGEF10L, CABIN1, SEC16A, SELENON, TTYH3, REXO1, DNM2, NUCB1, ABL1, ANO6, CHPF, H6PD, ZDHHC7, GTF3C1, MTMR3, ARHGEF17, RAD23B, TSPAN9, CNOT3, HCFC1, C4A, HUWE1,
KMT2B, PLEKHM2, EXOC7, MCM3AP, EIF4G1, TAOK2, APP, FTCD, MYH9, NCKAP5L, HS6ST1, INTS1, HIRA, DLST, PLCG1, TM9SF4, ATN1, KHSRP, TRIP12, POM121, SEC61A1, DIDO1, AMBRA1, SLC12A4, NOMO1,
GNB1, TMEM127, SBF1, PBX2, ERF, SREBF2, SYMPK, GAA, RAI1, PPP6R2, ZSWIM8, ZCCHC14, ACVR1B, MLLT1, SERPINF2, FBXL19, ACIN1, ERGIC1, ZDHHC5, PROC, NEURL4, GPR107, ATXN2L, ARHGAP35, LSS,
SRCAP, RAB35, ASGR2, TLN1, PACSIN2, PIEZO1, SCAF1, SPTAN1, SLC4A2, ANAPC2, INPPL1, VAV2, PCNX3, PTPN23, MPRIP, MEGF8, TRRAP, NOMO2, UBR4, CARM1, IPO8, FAM168B, TENT4A, ATXN7L3, RUSF1,
AFF4, LRP5, FURIN, ATRN, ABCB4, HTT, TBC1D9B, SCRIB, NDST1, SEPTIN9, PRKCSH, AKT1, LSM14B, TGOLN2, TMEM63B, RXRA, NOP9, PRPF8, GBF1, LAMB2, MGRN1, LRP1, HDLBP, NLRP4, PRR12,
PRRC2A, INF2, KDM5C, ULK1, ZNF592, DVL3, BTBD2, BAZ2A, HNRNPUL1, TNRC18, P4HB, NUMA1, TECPR2, DAG1, GNA12, BLTP2, AP3D1, ATXN1L, GANAB, BCAR1, LASP1, PHRF1, F2, DAB2IP, TFE3,
SRRM2, IGF2R, TET3, CERS2, OSBP, RP11-958N24.1, EP400, FAM168A, PAH, POR, SUPT6H, PKD1P1, RRBP1, PRKACA, CNOT12, SLC39A14, POLR2A, CIC, LAMP1, SKI, ALDH4A1, NFE2L1, GCN1, SH3BP5L, TRAPPC10,
ZC3H7B, CTNND1, STRN4, PLXNB2, NCOR2, SIN3B, ARFGAP1, BCL9L, MST1, UPF1, MINK1, FGL1, ARHGEF11, CDC42BPB, ISY1-RAB43, PPP1R12C, SMG5, TCF20, ZNF865, CENPB, COL18A1, MOGS, ILRUN, PRRC2B, ANKRD52
